# cytoplasmic vesicle membrane

Organism: Aspergillus nidulans FGSC A4
Source: Gene Ontology annotations
Aspect: cellular component
Evidence codes: IEA electronic annotation; ISS sequence or structural similarity

The lipid bilayer surrounding a cytoplasmic vesicle.

Genes annotated directly (1):
- atg9: located in, IEA; ISS

Genes annotated directly: located in, IEA (8):
- ANIA_00861 (autophagy-related protein 27)
- ANIA_02050 (clathrin light chain CLC1)
- ANIA_04207 (AP-1 complex subunit gamma)
- ANIA_04463 (clathrin heavy chain)
- ANIA_10604 (uncharacterized protein)
- gmt1
- gmt2
- hsv2

Further genes annotated to more specific terms (81):
ANIA_02308 ANIA_01365 ANIA_05950 palC mon1 ANIA_04095 ANIA_02521 ANIA_06898 ANIA_01762 ANIA_01462 ANIA_03643 sec16 vma21 ANIA_09396 ANIA_03061 sar1 atg15 ANIA_07741 end3 sec24 ANIA_07310 ANIA_07682 ANIA_02130 ANIA_03594 palA
ANIA_00255 ANIA_03026 ANIA_06107 ANIA_01973 ANIA_07016 ANIA_10129 ANIA_10594 ANIA_05579 sec23 ANIA_03080 ANIA_06920 ANIA_07037 ANIA_01177 ANIA_03842 ANIA_06544 sec31 palB hulA sec13 ANIA_03029 ANIA_06080 snf7 ANIA_00665 ANIA_01335 akr1
ANIA_00922 snx4 ANIA_05972 ANIA_02736 ANIA_00831 ANIA_06546 ANIA_03821 aps2 ANIA_04274 ANIA_06709 atg18 PSD2 ANIA_10682 ANIA_06311 ANIA_08795 vps27 ANIA_08291 ANIA_01293 ANIA_07106 ANIA_04547 ANIA_03696 ANIA_06614 hse1 ANIA_00706 ANIA_10743
ANIA_00317 ANIA_05632 snx41 ANIA_04537 uapA pan1

Identifier: GO:0030659
Parent terms: is a vesicle membrane; part of cytoplasmic vesicle
Child terms with annotated genes: endosome membrane (54); transport vesicle membrane (17); Golgi-associated vesicle membrane (15); coated vesicle membrane (30); endocytic vesicle membrane (3)
